# Meester-Loeys syndrome

Organism: Xenopus tropicalis
Source: Alliance of Genome Resources disease annotations
Evidence codes: IEA electronic annotation

A syndrome characterized by early-onset aortic aneurysm and dissection in hemizygous males and variable presentation from unaffected to fatal aortic dissection in heterozygous females, as well as facial dysmorphism, connective tissue anomalies, and features of Loeys-Dietz syndrome that has material basis in mutation in BGN on chromosome Xq28.

Associated genes (1):
- bgn (biglycan): implicated via orthology, IEA based on BGN (Hsa)

Identifier: DOID:0111861
Synonyms: MRLS
Parent terms: is a X-linked monogenic disease; is a syndrome
